Organism: Homo sapiens
Source: GenCC gene-disease validity submissions

Genes (30):
- FOXRED1 (FAD dependent oxidoreductase domain containing 1): supportive (autosomal recessive, Orphanet) PMID:20858599
- MT-ND1 (mitochondrially encoded NADH dehydrogenase 1): supportive (autosomal recessive, Orphanet) PMID:10775530 PMID:16492986
- MT-ND2 (mitochondrially encoded NADH dehydrogenase 2): supportive (autosomal recessive, Orphanet) PMID:12192017 PMID:15781840
- MT-ND3 (mitochondrially encoded NADH dehydrogenase 3): supportive (autosomal recessive, Orphanet) PMID:14705112
- NDUFA1 (NADH:ubiquinone oxidoreductase subunit A1): supportive (autosomal recessive, Orphanet) PMID:17262856 PMID:19185523
- NDUFA11 (NADH:ubiquinone oxidoreductase subunit A11): supportive (autosomal recessive, Orphanet) PMID:18306244 PMID:22644603
- NDUFA6 (NADH:ubiquinone oxidoreductase subunit A6): supportive (autosomal recessive, Orphanet) PMID:30245030
- NDUFA9 (NADH:ubiquinone oxidoreductase subunit A9): supportive (autosomal recessive, Orphanet) PMID:41069424
- NDUFAF1 (NADH:ubiquinone oxidoreductase complex assembly factor 1): supportive (autosomal recessive, Orphanet) PMID:17557076
- NDUFAF2 (NADH:ubiquinone oxidoreductase complex assembly factor 2): supportive (autosomal recessive, Orphanet) PMID:16200211
- NDUFAF3 (NADH:ubiquinone oxidoreductase complex assembly factor 3): supportive (autosomal recessive, Orphanet) PMID:19463981 PMID:22644603
- NDUFAF4 (NADH:ubiquinone oxidoreductase complex assembly factor 4): supportive (autosomal recessive, Orphanet) PMID:18179882 PMID:22644603
- NDUFAF5 (NADH:ubiquinone oxidoreductase complex assembly factor 5): supportive (autosomal recessive, Orphanet) PMID:18940309 PMID:22644603
- NDUFAF8 (NADH:ubiquinone oxidoreductase complex assembly factor 8): supportive (autosomal recessive, Orphanet) PMID:31866046
- NDUFB10 (NADH:ubiquinone oxidoreductase subunit B10): supportive (autosomal recessive, Orphanet) PMID:28040730
- NDUFB3 (NADH:ubiquinone oxidoreductase subunit B3): supportive (autosomal recessive, Orphanet) PMID:22277967 PMID:22499348
- NDUFB9 (NADH:ubiquinone oxidoreductase subunit B9): supportive (autosomal recessive, Orphanet) PMID:22200994
- NDUFS1 (NADH:ubiquinone oxidoreductase core subunit S1): supportive (autosomal recessive, Orphanet) PMID:20382551 PMID:22644603
- NDUFS2 (NADH:ubiquinone oxidoreductase core subunit S2): supportive (autosomal recessive, Orphanet) PMID:15576045 PMID:22644603
- NDUFS3 (NADH:ubiquinone oxidoreductase core subunit S3): supportive (autosomal recessive, Orphanet) PMID:22499348
- NDUFS4 (NADH:ubiquinone oxidoreductase subunit S4): supportive (autosomal recessive, Orphanet) PMID:9463323 PMID:22644603
- NDUFS6 (NADH:ubiquinone oxidoreductase subunit S6): supportive (autosomal recessive, Orphanet) PMID:15372108 PMID:19259137
- NDUFS7 (NADH:ubiquinone oxidoreductase core subunit S7): supportive (autosomal recessive, Orphanet) PMID:22644603
- NDUFS8 (NADH:ubiquinone oxidoreductase core subunit S8): supportive (autosomal recessive, Orphanet) PMID:22499348 PMID:22644603
- NDUFV1 (NADH:ubiquinone oxidoreductase core subunit V1): supportive (autosomal recessive, Orphanet) PMID:22644603
- NDUFV2 (NADH:ubiquinone oxidoreductase core subunit V2): supportive (autosomal recessive, Orphanet) PMID:12754703 PMID:22644603
- NUBPL: supportive (autosomal recessive, Orphanet) PMID:20818383 PMID:22644603
- SLC35G2 (solute carrier family 35 member G2): limited (autosomal recessive, Ambry Genetics)
- TIMMDC1: supportive (autosomal recessive, Orphanet) PMID:28604674
- TMEM126B (transmembrane protein 126B): supportive (autosomal recessive, Orphanet) PMID:27374773 PMID:27374774

Disease: mitochondrial complex I deficiency
Identifier: MONDO:0100133
